microRNA set: NONMMUG006758
Species: Mus musculus
Database: miEAA, NPInter mature

microRNAs (13):
mmu-miR-103-3p, mmu-miR-107-3p, mmu-miR-15a-5p, mmu-miR-15b-5p, mmu-miR-16-5p, mmu-miR-1907, mmu-miR-195a-5p, mmu-miR-322-5p, mmu-miR-497a-5p, mmu-miR-503-5p, mmu-miR-6342, mmu-miR-6353, mmu-miR-6419
